Curated gene-disease associations, Comparative Toxicogenomics Database
Organism: Homo sapiens

Knobloch syndrome: COL18A1 (OMIM 267750)
Knuckle pads, leuconychia and sensorineural deafness: GJB2 (OMIM 149200)
Kohlschutter Tonz syndrome: ROGDI (OMIM 226750)
Kowarski syndrome: GH1 (OMIM 262650)
Krabbe Disease, Atypical, due to Saposin A Deficiency: PSAP (OMIM 611722)
Krause-Kivlin syndrome: B3GLCT (PMID 16909395)
Kufor-Rakeb syndrome: ATP13A2 (PMID 22022275, 22768177, 22847264)
Kuru: PRNP (OMIM 245300)
L-FERRITIN DEFICIENCY: FTL (OMIM 615604)
LAMB-SHAFFER SYNDROME: SOX5 (OMIM 616803)
LEBER CONGENITAL AMAUROSIS 15: TULP1 (OMIM 613843)
LEBER CONGENITAL AMAUROSIS 16: KCNJ13 (OMIM 614186)
LEBER CONGENITAL AMAUROSIS 17: GDF6 (OMIM 615360)
LEBER CONGENITAL AMAUROSIS 7: CRX (OMIM 613829)
LEBER CONGENITAL AMAUROSIS 8: CRB1 (OMIM 613835)
LEFT VENTRICULAR NONCOMPACTION 1: DTNA (OMIM 604169)
LEFT VENTRICULAR NONCOMPACTION 10: MYBPC3 (OMIM 615396)
LEFT VENTRICULAR NONCOMPACTION 7: MIB1 (OMIM 615092)
LEFT VENTRICULAR NONCOMPACTION 8: PRDM16 (OMIM 615373)
LEOPARD SYNDROME 3: BRAF (OMIM 613707)
LEOPARD syndrome, 2: RAF1 (OMIM 611554)
LEPTIN DEFICIENCY OR DYSFUNCTION: LEP (OMIM 614962)
LEPTIN RECEPTOR DEFICIENCY: LEPR (OMIM 614963)
LETHAL CONGENITAL CONTRACTURE SYNDROME 10: NEK9 (OMIM 617022)
LETHAL CONGENITAL CONTRACTURE SYNDROME 11: GLDN (OMIM 617194)
LETHAL CONGENITAL CONTRACTURE SYNDROME 4: MYBPC1 (OMIM 614915)
LETHAL CONGENITAL CONTRACTURE SYNDROME 5: DNM2 (OMIM 615368)
LETHAL CONGENITAL CONTRACTURE SYNDROME 6: ZBTB42 (OMIM 616248)
LETHAL CONGENITAL CONTRACTURE SYNDROME 7: CNTNAP1 (OMIM 616286)
LETHAL CONGENITAL CONTRACTURE SYNDROME 8: ADCY6 (OMIM 616287)
LETHAL CONGENITAL CONTRACTURE SYNDROME 9: ADGRG6 (OMIM 616503)
LEUKODYSTROPHY AND ACQUIRED MICROCEPHALY WITH OR WITHOUT DYSTONIA: PLEKHG2 (OMIM 616763)
LEUKODYSTROPHY, HYPOMYELINATING, 10: PYCR2 (OMIM 616420)
LEUKODYSTROPHY, HYPOMYELINATING, 11: POLR1C (OMIM 616494)
LEUKODYSTROPHY, HYPOMYELINATING, 12: VPS11 (OMIM 616683)
LEUKODYSTROPHY, HYPOMYELINATING, 13: HIKESHI (OMIM 616881)
LEUKODYSTROPHY, HYPOMYELINATING, 3: AIMP1 (OMIM 260600)
LEUKODYSTROPHY, HYPOMYELINATING, 9: RARS1 (OMIM 616140)
LEUKOENCEPHALOPATHY WITH ATAXIA: CLCN2 (OMIM 615651)
LEUKOENCEPHALOPATHY WITH DYSTONIA AND MOTOR NEUROPATHY: SCP2 (OMIM 613724)
